Phenotype: inviable after spore germination, multiple cell divisions, swollen, elongated pear-shaped cell
Species: Schizosaccharomyces pombe
Database: PomBase single-locus phenotype annotations
Description: A phenotype in which a spore germinates to produce a cell that has a greater length, diameter, and volume than normal, is shaped in the form of a pear, and undergoes two or more rounds of cell division and then dies. In a pear-shaped cell, one end is rounded, while the other resembles an end of a normal rod-shaped cell.
Identifier: FYPO:0005092
Synonyms: inviable following spore germination, multiple cell divisions, swollen, elongated pear-shaped cell; inviable germinated spore, multiple cell divisions, swollen, elongated pear-shaped cell; lethal after spore germination, multiple cell divisions, swollen, elongated pear-shaped cell
Parent terms: is a inviable swollen pear-shaped vegetative cell; is a inviable after spore germination, multiple cell divisions, swollen, elongated cell

Genes whose perturbation gives this phenotype (1):
- ssn6 (transcriptional corepressor Ssn6): ssn6delta (deletion, cell growth assay) PMID:17101775
